Organism: Sus scrofa
Source: Gene Ontology annotations
Aspect: biological process
Evidence codes: ISS sequence or structural similarity

Genes annotated directly (1):
- GAPDH (glyceraldehyde-3-phosphate dehydrogenase): involved in, ISS

GO term: peptidyl-cysteine S-trans-nitrosylation
Transfer of a nitric oxide (NO) group from one cysteine residue to another.
Identifier: GO:0035606
Synonyms: cysteine to cysteine nitrosylation; cysteine-to-cysteine transnitrosylation; S-transnitrosylation
Parent terms: is a peptidyl-cysteine S-nitrosylation
